Organism: Homo sapiens
Source: MSigDB 2026.2.Hs, GO molecular function

Members (703):
VARS1, UBLCP1, HDDC3, INPPL1, DUSP22, PDE10A, PLAAT4, SGPP1, PFKFB1, RPE65, GDPD3, PTP4A1, EYA2, EXD3, SMPDL3B, PLCL2, BAAT, BCHE, PDE7B, IMPA2, ALDH2, PFKFB4, LDAH, DUSP13B, PDP2,
MPPE1, ABHD15, ENPP6, MTMR1, HAGH, PTPRT, NDST3, PTPN5, TATDN2, ACP2, LIPA, PPP1R3C, MTM1, MUS81, HTT, ANGEL1, AGO3, EPM2A, NUDT16, PAFAH1B3, LPIN1, CCR1, CDC25B, CHRM1, POP4,
PPA1, DIS3L, ABHD17B, MYH3, ADPRS, ZC3H12A, PLCD1, TPTE, CAMK2G, EDNRA, PDE1C, SGPP2, AARS2, PDE3B, ABHD12B, LIPH, PLPP2, PDE6A, ELAC1, PTER, PTPRH, PDE2A, DIS3, SACM1L, MGME1,
PDE3A, PLCH2, TATDN3, ISG20L2, GDPD5, DCP2, NT5C3B, PLPP1, POLG, BDKRB2, ACOT13, DCLRE1A, PTPN12, SSU72L3, PLCB4, RPP21, HADHA, MGLL, SSH3, NT5DC4, XRN1, ACOT1, APMAP, PLA2G10, PP2D1,
PTPRN2, ARSG, ACAA2, PTPN2, POP7, MTMR4, MYH8, LYPLAL1, CNP, PLCXD3, ABHD10, NME1, MBLAC2, CNOT6, DCPS, PLA2G2D, PPM1L, PSPH, MACROD1, CDC25A, CEL, PDE1B, ABHD12, AGO2, SULF1,
PPEF1, BKGD, PTPN7, RNASEH2A, RPPH1, BPNT2, SMPDL3A, FAM135B, MRPL58, PLA2G4B, PTK2, ACOT8, APTX, CNOT6L, ADTRP, THNSL2, LIPI, RNASEH1, PTPRO, LIPK, CA3, DTD2, EXOSC2, ELAC2, PIP4P1,
LGALS13, PLD3, PTPRQ, PTPN9, SLX1A, PLCD3, HDDC2, PLA2G3, ERCC5, MTMR2, CES4A, PTEN, PTPRJ, GDE1, PNPT1, ENDOV, EXOSC4, CA2, PPP2CB, DUSP10, SLX1B, PPP5C, FAAH, CNOT2, RGN,
PLAAT1, SSU72L2, NME7, SIAE, PHLPP1, PHOSPHO1, REXO1, PDE6B, PPP6C, REXO2, PTPN11, STYXL2, ENSG00000293349, PPP1CA, LIPF, GPLD1, EXOSC5, PDE8A, POP1, POP5, EYA1, PNLIPRP1, PLPPR3, ACOT6, SYNJ2,
PLPPR4, DDHD2, PTPRB, PNPLA5, SULF2, CTDP1, BCKDK, DNASE1L1, PPEF2, PANK4, AOAH, PPME1, PPP2R2A, NUDT12, NME8, FAM135A, DUSP19, ESD, XRN2, DUSP23, MPPED2, MTMR14, NME5, PLCG2, ABHD4,
GDPD2, PLAAT3, PTP4A2, PLA2G4A, RPP25, ACHE, RBBP8, ERI2, NT5DC1, CCL5, PNPLA8, PON3, EPHX1, PGAM5, RNGTT, ACSBG2, PHLPP2, BIVM, PPP1R3E, RPP38, GDPD4, DUSP5, PLA1A, MINPP1, PROCA1,
PDE9A, NDST1, PTPN1, DGAT1, EXO1, PTPDC1, DDHD1, GPCPD1, ACP4, DESI1, RAD51C, SYNJ1, CDC14B, DICER1, ABHD17C, MTMR3, ARSK, FAN1, MTMR6, ILKAP, ATP1A2, PDE1A, SSU72L4, EXOG, PTPN21,
PLD6, PDE6C, PLAAT5, ERCC4, ABHD16A, PGAP1, PAN3, PTPN18, AARS1, SSU72L1, H6PD, APLF, MRE11, PRUNE1, PHPT1, PLCE1, EXOSC7, RPP30, G6PC2, ACOT12, SSH2, SMPD3, PDE7A, RIDA, CPT1C,
RPAP2, PPP3CC, PDE12, CHRM5, PLA2G2A, ABHD3, PPM1J, PALD1, ABHD2, ASPG, DESI2, MYG1, DUSP26, PTRH2, PLCXD1, HELZ2, PTPN4, ABCD1, PAN2, EXOSC10, AADAC, SMPD2, PPM1N, PPT2, REXO1L1P,
PLPPR5, DUSP11, PLPP5, DUSP6, TREX1, ABHD17A, DTD1, PTPRD, STS, UBASH3B, PLCH1, DUSP3, PRORP, IMPA1, SETMAR, PLD4, PTPN14, DUSP16, PDE11A, PFKFB3, THEM4, PNKD, ACOT4, DNASE1, PDE6H,
DIS3L2, DXO, GDPD1, MTMR7, TDP2, PLCZ1, PDE6G, PLCB2, MTRFR, EXOSC3, PTPRK, MPPED1, XRCC1, VARS2, PRDX6, ABHD13, DNASE1L3, PHOSPHO2, MACROD2, RIPK1, PNPLA4, FBP1, CPSF3, PLCD4, NT5C1A,
LIPN, PDE4B, PXYLP1, IDS, PNLDC1, PNLIPRP2, PIP4P2, PTPRZ1, PLCB3, F2RL2, RAD9A, INPP4A, ARSH, RPP14, PGP, PPP2CA, REXO5, ABHD8, DUSP9, PPM1F, PLA2G4E, TNS2, POLE, BPNT1, CNOT1,
LPL, SMPD4, PLD2, PLA2G12A, APEX2, DUSP13A, IARS2, PTPMT1, PTPN22, ARSD, PLCG1, HIBCH, APEX1, PGLS, OCRL, INPP5D, LYPLA2, PTPN23, CDC14C, THEM5, PLD1, CES3, EME1, RPP40, PTPRS,
NOTUM, FBP2, FIG4, NCEH1, PDE4A, REXO4, PLA2G4D, PPM1M, PPM1K, EXOSC9, PTPRG, CDC25C, MDP1, PLPPR1, DUSP14, PLA2G15, ACP1, NDST2, SSU72L6, DAGLB, TOE1, SUPV3L1, PNPLA2, LPIN2, ABHD11,
CTDNEP1, PNLIP, OVCA2, PPP1R8, PLA2G5, PAFAH1B2, PDXP, SEC23IP, PLB1, PPM1A, TIGAR, NOCT, DPH7, LYPLA1, ARSB, DUSP29, MEIOB, PLA2G1B, CES5A, PNPLA7, EXD2, CES1, PDP1, DCPH1, INPP5E,
NANP, ENPP3, PTPN3, PGAP3, PPP3R1, PLA2G7, AIG1, PFKFB2, OARD1, LCAT, HDHD2, LIPC, CTDSP2, SSU72, CLYBL, TPTE2, ASPA, INPP5K, CES2, SGSH, ACOT2, PLAAT2, PTPN6, PDE4D, PPP4C,
PPM1H, PTPRA, PAFAH2, FICD, NYNRIN, NT5C1B, NT5E, NT5DC2, ARSJ, PLPP4, PTRHD1, DUSP15, ALPP, ABHD1, ABCD3, PTPRC, EPHX2, DNASE1L2, PDIA3, SBF1, PNPLA3, ACP6, TATDN1, DUSP18, PLA2G2E,
PLCL1, DUSP28, EYA4, PPP4R1, GNS, ALPI, PPTC7, CDC14A, DROSHA, DUSP4, PPA2, ARSF, ARSL, CCR5, DNA2, PLA2G12B, PPP3CA, CA1, POLD1, PTPRE, PPM1E, CTDSP1, PPP1CB, PTPA, PLA2G4C,
TNFAIP6, ALPG, ENPP2, INPP1, ERCC1, MYH6, AARSD1, DUSP12, PDE4C, ETF1, ARSA, OC90, ENOPH1, ISG20, GALNS, LARS1, ABHD6, NAPEPLD, SGMS1, ACY3, PTP4A3, PLA2G2F, PLPP7, SGMS2, AADACL4,
DUSP7, DUSP8, PLPPR2, MTMR8, EYA3, PRORSD1P, DCLRE1C, NT5DC3, ERI1, PPM1B, DUSP2, CTDSPL, NT5M, PTPRF, USB1, TDP1, PNKP, AADACL2, ACP7, PLCB1, RAD50, LIPE, PLBD2, ABHD5, OLAH,
CHRM3, LARS2, DBR1, CPPED1, PIKFYVE, PUDP, ANGEL2, ERI3, PLA2G2C, IARS1, PTPRR, PPM1G, INPP4B, PDE8B, DCLRE1B, ACOT9, PTPRU, ATP1A1, LIPG, PON1, SSU72L5, TARS2, TIMM50, G6PC1, LHPP,
SSH1, PPP1CC, PPT1, NT5C3A, PLA2G4F, PPP2R1A, INPP5F, PON2, DUSP21, G6PC3, SMPD1, IAH1, PTPN13, PITPNM3, EXO5, AEN, ABCD2, INPP5J, SAMHD1, CDKN3, NT5C2, PPM1D, PLA2G6, PNPLA6, PTRH1,
LIPJ, PPP1R3B, PLPP3, FEN1, BPHL, XRCC3, ACOT11, PPP1R3D, DNASE2B, NDST4, ADPRM, DNASE2, TAB1, ASTE1, WRN, DLG1, SND1, PNLIPRP3, PARN, HAGHL, NT5C, POLRMT, LPIN3, ENPP7, LIPM,
FASN, INPP5B, ACP5, ENPP1, RAG1, CTDSPL2, LCK, PLPP6, PGAP6, INPP5A, PDE5A, TRIR, DUSP1, ALPL, ACOT7, ABHD16B, ACP3, PLCXD2, CNOT7, PPP3CB, DAGLA, TREX2, GEN1, PTPRM, AADACL3,
ARSI, CNOT8, CLN5

Set: GOMF_HYDROLASE_ACTIVITY_ACTING_ON_ESTER_BONDS
hydrolase activity, acting on ester bonds
Exact source: GO:0016788
